GO term: GBD domain binding
Species: Macaca mulatta
Database: Gene Ontology annotations
Description: Binding to a GTPase protein binding domain (GDB) domain. The GBD is a short motif, including a minimum region of 16 amino acids, identified in proteins that bind to small GTPases such as Cdc42 and Rac.
Identifier: GO:0032427
Synonyms: Cdc42/Rac interactive binding motif binding; CRIB motif binding; P21-Rho-binding domain binding; PMD binding
Parent terms: is a protein domain specific binding
Aspect: molecular function
Evidence codes: IEA electronic annotation

Genes annotated directly (2):
- CDC42 (cell division cycle 42): enables, IEA
- RHOQ (ras homolog family member Q): enables, IEA
